microRNA set: endothelial cell chemotaxis (GO:0035767)
Species: Homo sapiens
Database: miEAA, GO Annotations indirect mature

microRNAs (263):
hsa-let-7a-5p, hsa-let-7d-5p, hsa-miR-1-3p, hsa-miR-1-5p, hsa-miR-101-3p, hsa-miR-101-5p, hsa-miR-106a-5p, hsa-miR-106b-3p, hsa-miR-106b-5p, hsa-miR-107, hsa-miR-1228-3p, hsa-miR-1236-3p, hsa-miR-1238-3p, hsa-miR-124-3p, hsa-miR-124-5p, hsa-miR-1245a, hsa-miR-1247-3p, hsa-miR-1252-3p, hsa-miR-1255b-2-3p, hsa-miR-125a-3p, hsa-miR-125a-5p, hsa-miR-125b-5p, hsa-miR-126-3p, hsa-miR-126-5p, hsa-miR-1265,
hsa-miR-1271-3p, hsa-miR-1277-5p, hsa-miR-128-1-5p, hsa-miR-128-2-5p, hsa-miR-129-5p, hsa-miR-1293, hsa-miR-133a-3p, hsa-miR-134-5p, hsa-miR-140-5p, hsa-miR-141-5p, hsa-miR-145-5p, hsa-miR-146a-5p, hsa-miR-146b-5p, hsa-miR-147a, hsa-miR-148a-3p, hsa-miR-150-5p, hsa-miR-152-3p, hsa-miR-155-3p, hsa-miR-155-5p, hsa-miR-15a-5p, hsa-miR-15b-5p, hsa-miR-16-1-3p, hsa-miR-16-5p, hsa-miR-17-5p, hsa-miR-181a-5p,
hsa-miR-1827, hsa-miR-185-5p, hsa-miR-186-5p, hsa-miR-18a-3p, hsa-miR-1910-3p, hsa-miR-193b-5p, hsa-miR-195-5p, hsa-miR-196a-5p, hsa-miR-197-5p, hsa-miR-199a-3p, hsa-miR-199a-5p, hsa-miR-19a-3p, hsa-miR-200b-3p, hsa-miR-200c-3p, hsa-miR-203a-3p, hsa-miR-205-3p, hsa-miR-205-5p, hsa-miR-206, hsa-miR-20a-5p, hsa-miR-20b-5p, hsa-miR-21-5p, hsa-miR-214-5p, hsa-miR-218-5p, hsa-miR-2276-5p, hsa-miR-2392,
hsa-miR-2467-3p, hsa-miR-26a-5p, hsa-miR-26b-5p, hsa-miR-28-5p, hsa-miR-296-5p, hsa-miR-297, hsa-miR-299-3p, hsa-miR-29a-3p, hsa-miR-29b-3p, hsa-miR-29c-3p, hsa-miR-302d-3p, hsa-miR-3124-3p, hsa-miR-3126-5p, hsa-miR-3132, hsa-miR-3135a, hsa-miR-3139, hsa-miR-3149, hsa-miR-3163, hsa-miR-3170, hsa-miR-3183, hsa-miR-320a-3p, hsa-miR-329-3p, hsa-miR-330-3p, hsa-miR-335-5p, hsa-miR-338-3p,
hsa-miR-338-5p, hsa-miR-342-3p, hsa-miR-34a-5p, hsa-miR-34b-3p, hsa-miR-361-5p, hsa-miR-3612, hsa-miR-3616-5p, hsa-miR-362-3p, hsa-miR-363-5p, hsa-miR-3646, hsa-miR-3662, hsa-miR-3672, hsa-miR-3685, hsa-miR-3688-3p, hsa-miR-369-3p, hsa-miR-371a-5p, hsa-miR-371b-5p, hsa-miR-372-3p, hsa-miR-372-5p, hsa-miR-373-3p, hsa-miR-373-5p, hsa-miR-374a-5p, hsa-miR-374b-3p, hsa-miR-374b-5p, hsa-miR-377-3p,
hsa-miR-377-5p, hsa-miR-378a-3p, hsa-miR-383-5p, hsa-miR-3913-3p, hsa-miR-3924, hsa-miR-3929, hsa-miR-3941, hsa-miR-3978, hsa-miR-410-3p, hsa-miR-411-5p, hsa-miR-423-3p, hsa-miR-424-5p, hsa-miR-4251, hsa-miR-4257, hsa-miR-4263, hsa-miR-429, hsa-miR-4313, hsa-miR-4319, hsa-miR-4324, hsa-miR-4431, hsa-miR-4443, hsa-miR-4463, hsa-miR-4469, hsa-miR-4478, hsa-miR-4483,
hsa-miR-4497, hsa-miR-451b, hsa-miR-4524a-5p, hsa-miR-4524b-5p, hsa-miR-4537, hsa-miR-455-3p, hsa-miR-4632-3p, hsa-miR-4650-3p, hsa-miR-4691-5p, hsa-miR-4719, hsa-miR-4723-3p, hsa-miR-4735-5p, hsa-miR-4775, hsa-miR-4789-3p, hsa-miR-4789-5p, hsa-miR-4795-5p, hsa-miR-485-5p, hsa-miR-495-3p, hsa-miR-497-5p, hsa-miR-499a-3p, hsa-miR-499b-3p, hsa-miR-503-3p, hsa-miR-503-5p, hsa-miR-504-5p, hsa-miR-5193,
hsa-miR-520g-3p, hsa-miR-520h, hsa-miR-550a-3-5p, hsa-miR-550a-5p, hsa-miR-564, hsa-miR-567, hsa-miR-568, hsa-miR-5682, hsa-miR-5688, hsa-miR-5690, hsa-miR-5692a, hsa-miR-5692b, hsa-miR-5692c, hsa-miR-5694, hsa-miR-5699-5p, hsa-miR-5707, hsa-miR-573, hsa-miR-576-5p, hsa-miR-589-5p, hsa-miR-590-3p, hsa-miR-598-5p, hsa-miR-603, hsa-miR-6086, hsa-miR-615-3p, hsa-miR-616-5p,
hsa-miR-642a-5p, hsa-miR-646, hsa-miR-6499-3p, hsa-miR-650, hsa-miR-6511a-5p, hsa-miR-6514-3p, hsa-miR-6515-3p, hsa-miR-6516-5p, hsa-miR-660-3p, hsa-miR-665, hsa-miR-670-3p, hsa-miR-670-5p, hsa-miR-6721-5p, hsa-miR-6732-3p, hsa-miR-6745, hsa-miR-6746-5p, hsa-miR-6748-5p, hsa-miR-6749-3p, hsa-miR-6755-5p, hsa-miR-6756-5p, hsa-miR-6759-5p, hsa-miR-6766-5p, hsa-miR-6767-3p, hsa-miR-6769a-5p, hsa-miR-6769b-3p,
hsa-miR-6769b-5p, hsa-miR-6770-5p, hsa-miR-6771-5p, hsa-miR-6792-3p, hsa-miR-6793-3p, hsa-miR-6793-5p, hsa-miR-6804-5p, hsa-miR-6811-3p, hsa-miR-6832-5p, hsa-miR-6838-5p, hsa-miR-6855-5p, hsa-miR-6861-5p, hsa-miR-6864-3p, hsa-miR-6870-3p, hsa-miR-6871-3p, hsa-miR-6873-5p, hsa-miR-6875-5p, hsa-miR-6884-5p, hsa-miR-6890-5p, hsa-miR-6892-3p, hsa-miR-7-1-3p, hsa-miR-7-2-3p, hsa-miR-708-5p, hsa-miR-7153-5p, hsa-miR-718,
hsa-miR-744-5p, hsa-miR-760, hsa-miR-764, hsa-miR-7977, hsa-miR-8079, hsa-miR-8485, hsa-miR-873-3p, hsa-miR-891a-3p, hsa-miR-9-5p, hsa-miR-93-3p, hsa-miR-93-5p, hsa-miR-942-3p, hsa-miR-95-5p
